Gene list: PMC6165502 F1
Species: Homo sapiens
Database: Enrichr library PFOCR Pathways 2023
Study: PMC6165502
Set type: genes read from a pathway figure of a published paper
Resource: https://pfocr.wikipathways.org/

Genes (18):
BMPR1A, RAC1, SMURF1, ID3, BMPR1B, ID2, SMURF2, BMPR2, ID1, SMAD7, SMAD5, BMP2, CLIC4, FKBP1A, SMAD6, SMAD1, SMAD4, ACTR1A
